Organism: Homo sapiens
Source: Probes & Drugs

Targets (83):
- TEC (tec protein tyrosine kinase): biochemical pActivity 5.63
- PRKD3 (protein kinase D3): biochemical pActivity 6.08
- PLK4 (polo like kinase 4): biochemical pActivity 6.56
- BMPR2 (bone morphogenetic protein receptor type 2): biochemical pActivity 8.1
- INSR (insulin receptor): biochemical pActivity 5.62
- ERN1 (endoplasmic reticulum to nucleus signaling 1): biochemical pActivity 5.44
- MARK4 (microtubule affinity regulating kinase 4): biochemical pActivity 8.05
- AURKB (aurora kinase B): inhibitor; biochemical pActivity 7.7; cellular pActivity 7.96
- SLK (STE20 like kinase): biochemical pActivity 6.16
- CDK6 (cyclin dependent kinase 6): biochemical pActivity 5.68
- CAMKK2 (calcium/calmodulin dependent protein kinase kinase 2): biochemical pActivity 5.66
- TYK2 (tyrosine kinase 2): biochemical pActivity 5.73
- MAP3K2 (mitogen-activated protein kinase kinase kinase 2): biochemical pActivity 6.79
- FES (FES proto-oncogene, tyrosine kinase): biochemical pActivity 5.91
- ABL1 (ABL proto-oncogene 1, non-receptor tyrosine kinase): biochemical pActivity 5.6
- MYLK3 (myosin light chain kinase 3): biochemical pActivity 6.96
- IRAK4 (interleukin 1 receptor associated kinase 4): biochemical pActivity 5.69
- BMP2K (BMP2 inducible kinase): biochemical pActivity 7.82
- SIK3 (SIK family kinase 3): biochemical pActivity 5.02
- MINK1 (misshapen like kinase 1): biochemical pActivity 5.91
- CDK5 (cyclin dependent kinase 5): biochemical pActivity 6.32
- MAP3K5 (mitogen-activated protein kinase kinase kinase 5): biochemical pActivity 5.89
- FLT3 (fms related receptor tyrosine kinase 3): biochemical pActivity 7.43
- CDK2 (cyclin dependent kinase 2): biochemical pActivity 5.75
- SIK2 (salt inducible kinase 2): biochemical pActivity 7.96
- MAP3K1 (mitogen-activated protein kinase kinase kinase 1): biochemical pActivity 5.66
- MET (MET proto-oncogene, receptor tyrosine kinase): biochemical pActivity 5.98
- PAK4 (p21 (RAC1) activated kinase 4): biochemical pActivity 5.91
- MARK3 (microtubule affinity regulating kinase 3): biochemical pActivity 6.44
- PRKD2 (protein kinase D2): biochemical pActivity 6.03
- MAP3K6 (mitogen-activated protein kinase kinase kinase 6): biochemical pActivity 5.97
- LATS1 (large tumor suppressor kinase 1): biochemical pActivity 6.39
- AURKA (aurora kinase A): inhibitor; biochemical pActivity 7.85; cellular pActivity 8.4; drug target
- MAP4K3 (mitogen-activated protein kinase kinase kinase kinase 3): biochemical pActivity 6.12
- CDK3 (cyclin dependent kinase 3): biochemical pActivity 5.81
- NUAK2 (NUAK family kinase 2): biochemical pActivity 7.62
- RPS6KA3 (ribosomal protein S6 kinase A3): biochemical pActivity 5.86
- SYK (spleen associated tyrosine kinase): biochemical pActivity 6.17
- MAP3K11 (mitogen-activated protein kinase kinase kinase 11): biochemical pActivity 7.3
- RET (ret proto-oncogene): biochemical pActivity 7.77
- STK3 (serine/threonine kinase 3): biochemical pActivity 5.9
- MAP3K3 (mitogen-activated protein kinase kinase kinase 3): biochemical pActivity 6.61
- PTK2 (protein tyrosine kinase 2): biochemical pActivity 7.24
- TNIK (TRAF2 and NCK interacting kinase): biochemical pActivity 6.13
- PRKAG2 (protein kinase AMP-activated non-catalytic subunit gamma 2): biochemical pActivity 5.9
- FER (FER tyrosine kinase): biochemical pActivity 6.99
- BCR (BCR activator of RhoGEF and GTPase): biochemical pActivity 4.97
- NTRK1 (neurotrophic receptor tyrosine kinase 1): biochemical pActivity 6.58
- TAOK3 (TAO kinase 3): biochemical pActivity 5.62
- MAP4K2 (mitogen-activated protein kinase kinase kinase kinase 2): biochemical pActivity 5.87
- MAP2K5 (mitogen-activated protein kinase kinase 5): biochemical pActivity 5.92
- PKN1 (protein kinase N1): biochemical pActivity 5.53
- TBK1 (TANK binding kinase 1): biochemical pActivity 7.11
- STK16 (serine/threonine kinase 16): biochemical pActivity 5.91
- TAOK2 (TAO kinase 2): biochemical pActivity 5.69
- WEE2 (WEE2 oocyte meiosis inhibiting kinase): biochemical pActivity 6.89
- WEE1 (WEE1 G2 checkpoint kinase): biochemical pActivity 6.45
- RPS6KA4 (ribosomal protein S6 kinase A4): biochemical pActivity 6.81
- MAP4K4 (mitogen-activated protein kinase kinase kinase kinase 4): biochemical pActivity 5.47
- CSNK2A2 (casein kinase 2 alpha 2): biochemical pActivity 5.58
- RPS6KA1 (ribosomal protein S6 kinase A1): biochemical pActivity 5.62
- STK24 (serine/threonine kinase 24): biochemical pActivity 7.72
- AAK1 (AP2 associated kinase 1): biochemical pActivity 8.05
- RPS6KA6 (ribosomal protein S6 kinase A6): biochemical pActivity 6.55
- PRKAA1 (protein kinase AMP-activated catalytic subunit alpha 1): biochemical pActivity 6.46
- FGFR1 (fibroblast growth factor receptor 1): biochemical pActivity 5.89
- PRKAG1 (protein kinase AMP-activated non-catalytic subunit gamma 1): biochemical pActivity 5.84
- GAK (cyclin G associated kinase): biochemical pActivity 5.75
- IGF1R (insulin like growth factor 1 receptor): biochemical pActivity 5.57
- TNK2 (tyrosine kinase non receptor 2): biochemical pActivity 5.87
- MARK2 (microtubule affinity regulating kinase 2): biochemical pActivity 6.24
- CHEK1 (checkpoint kinase 1): biochemical pActivity 6.38
- ULK3 (unc-51 like kinase 3): biochemical pActivity 7.72
- ULK1 (unc-51 like autophagy activating kinase 1): biochemical pActivity 7.55
- MAP4K5 (mitogen-activated protein kinase kinase kinase kinase 5): biochemical pActivity 6.05
- PTK2B (protein tyrosine kinase 2 beta): biochemical pActivity 6.57
- TNK1 (tyrosine kinase non receptor 1): biochemical pActivity 6.43
- JAK1 (Janus kinase 1): biochemical pActivity 5.89
- STK4 (serine/threonine kinase 4): biochemical pActivity 6.08
- IKBKE (inhibitor of nuclear factor kappa B kinase subunit epsilon): biochemical pActivity 6.1
- STK10 (serine/threonine kinase 10): biochemical pActivity 6.51
- MST1R (macrophage stimulating 1 receptor): biochemical pActivity 5.34
- MAPK7 (mitogen-activated protein kinase 7): biochemical pActivity 5.53

Compound: PF-03814735
